Organism: Homo sapiens
Source: Enrichr library PFOCR Pathways 2023
Set type: genes read from a pathway figure of a published paper
Resource: https://pfocr.wikipathways.org/

Genes (9):
- BTLA (B and T lymphocyte associated)
- B2M (beta-2-microglobulin)
- PTEN (phosphatase and tensin homolog)
- LAG3 (lymphocyte activating 3)
- JAK2 (Janus kinase 2)
- CCL7 (C-C motif chemokine ligand 7)
- CCL5 (C-C motif chemokine ligand 5)
- FOXP3 (forkhead box P3)
- CXCL8 (C-X-C motif chemokine ligand 8)

Set: PMC5746415 F1
Study: PMC5746415
